# inner medulla

Organism: Drosophila melanogaster
Source: Alliance of Genome Resources curated wild-type expression

Layers 8-10 of the medulla.

Genes expressed here (3):
- dpr11 (defective proboscis extension response 11): (pharate adult stage P13, in situ reporter) PMID:26687361
- Vmat (Vesicular monoamine transporter): (pharate adult stage, immunohistochemistry) PMID:16189511
- Oamb (Octopamine receptor in mushroom bodies): (adult stage, in situ reporter) PMID:25743690

Further genes annotated to more specific terms (3):
ort, DIP-gamma, ChAT

Identifier: FBbt:00003757
Synonyms: MEI
Parent terms: is a medulla layer
Child terms with annotated genes: medulla layer M8 (2); medulla layer M9 (1); medulla layer M10 (3)
